Colonic Neoplasms
Homo sapiens, Harmonizome dataset CTD Gene-Disease Associations

Link: http://ctdbase.org/detail.go?type=disease&acc=MESH:D003110
Set type: disease
Association: gene-disease associations by manual literature curation
Measurement: association by literature curation

Genes (1828):
ITGA7, TAGLN, SH3KBP1, ODC1, PCNA, ATP7A, HES1, BCL2, SERPINB5, NOTCH1, TYMS, TYMP, DEFA5, MAOB, RELA, IGF2, NFKB1, IL1B, SOD2, TNFRSF10A, RFC1, BECN1, DNMT1, HMGCS2, FBP1,
KRAS, PCP4, NOX1, NOX4, CACNA2D1, TNF, APC, IGFBP1, MECOM, CCL20, RECK, HSPB1, DMBT1, FZD2, MMP9, MMP7, JUN, NOS2, PARP4, KCNH2, IFNG, CBR1, SLC19A1, MMP12, IL32,
TCF19, LPL, ASCL2, ICAM1, SPARC, AXIN2, RHOJ, TP53, LEP, VEGFA, PRR5-ARHGAP8, RNF34, MAP2K6, GAP43, PTGS2, CYP26A1, OXT, LGR5, CDKN1A, S100A9, S100A4, MTHFR, TPM3, TGFBR2, MKI67,
TNFRSF9, CA4, BIRC5, TNFSF10, CTNNB1, SULT1A1, DPYD, SLC16A1, WT1, GSTM5, MCM2, TCF7L2, UMPS, PPARG, ACTG2, XAF1, EGFR, SLC5A8, CRYAB, FOLR1, NDRG2, SRC, SLCO1B3, BAX, MEP1A,
ERBB2, SERTAD1, PRKN, GAST, CKM, PTP4A3, LEF1, PLCB1, A2M, GUCY1A1, ID3, BAK1, IL1RN, LTF, PROM1, SLC22A1, MYC, ALOX5, CCND1, CCND2, HSPA2, GCG, SLC2A1, ACTA2, CXCL10,
STAT3, CASP3, MAPK1, MAPK3, CYP1A2, CAT, AKT1, IL6, FOS, CASP9, CYP1A1, BCL2L1, NFKBIA, CCNB1, PARP1, CASP8, RB1, GSK3B, CYP3A4, TGFB1, DDIT3, IL2, NQO1, ABCC1, ABCC2,
CDKN1B, NFE2L2, CDH1, HRAS, HMOX1, VCAM1, SOD1, MAPK14, MMP2, CDK1, GADD45A, MPO, ABCB1, H2AX, GSTP1, FAS, CYCS, NR3C1, PTGS1, CCN2, CCNA2, CCL2, IL10, EGR1, CDK2,
MCL1, CCNE1, EDN1, BID, XIAP, UGT1A1, CXCL8, COL1A1, GPX1, CDK4, CCL5, NR1I2, MAPK8, TNFRSF10B, ALB, CYP1B1, HIF1A, TIMP1, IL1A, CAV1, TOP2A, INSIG1, POR, APAF1, CEBPB,
SERPINE1, MAP2K1, CHEK1, CYP2E1, IGF1R, GPX3, HSPA5, GSR, EGF, CASP7, E2F1, MDM2, HGF, ABCG2, BAD, IL4, FN1, IGF1, CXCL1, GCLC, FGF2, PRKCB, CASP1, IL12A, SCD,
NOS3, GSTA4, SP1, MGMT, CEBPA, CFLAR, RAF1, GPT, IGFBP3, STAT1, MMP3, SQSTM1, TIMP3, PCK1, CDKN2A, MMP1, DUSP6, FASN, KEAP1, G6PD, ABCC3, GJA1, CXCL2, CD14, SPP1,
FASLG, DDIT4, TIMP2, TFRC, AHR, MAPK9, CREB1, PDK1, ITGB1, IKBKB, BBC3, ARNT, IL12B, UNG, PLAT, GDF15, ACACA, PPARA, BIRC2, HPRT1, XDH, SIRT1, IRS1, MTOR, ABCC5,
CD44, CYP2C9, ESR1, CHEK2, SAT1, COL1A2, RUNX2, HMGCR, GCLM, BUB1, CASP6, PRKCD, PLAU, SMAD3, THBS1, HSPA1A, IL18, TGFA, CTSB, TLR4, TGM2, ATF4, ID2, RFC3, SLC2A2,
CPT1A, ABCA1, XRCC1, ADAMTS1, UGT1A10, CCND3, PPARD, ERCC1, GSTT1, RPS6, NR1I3, BRCA1, AIFM1, CXCL12, EPHX1, EIF4EBP1, CYP19A1, CDC25C, ATF3, CSF2, GFAP, RAD51, STMN1, TH, INSR,
CDKN1C, PTK2, CYBA, NR4A1, TRIB3, CHUK, BDNF, HMGCS1, MT2A, TERT, ATR, INS, ACHE, PMAIP1, RELB, RRM2, ANGPTL4, PLK2, APP, KLF6, TXNIP, GSTM2, TNFRSF1A, PRKCA, CENPF,
PPARGC1A, HDAC1, RPS6KB1, FYN, DUSP1, G0S2, FOXO1, HSPA9, HSPA8, B2M, UBE2C, PLA2G4A, TNFSF11, IRS2, GAPDH, ITGAV, APOA1, PTEN, AURKA, NEK2, F3, MAP1LC3B, DAPK1, TOB1, GSTM1,
VIM, TK1, RXRA, RHOU, CCL3, OAT, UGT1A6, ATM, MAP2K2, LDLR, CYP2B6, MLH1, AGT, DHFR, SLC3A2, GEM, EFNA1, DIABLO, BMAL1, FOSL1, CREBBP, PPP1R15A, COL3A1, CYP7A1, HSP90AA1,
JUND, HNF4A, PECAM1, CDK6, NCOA1, HMGB2, HSPA1B, PLA2G2A, IFNB1, VDR, JUNB, GSTA1, AKT2, BNIP3, UGT1A8, RGS2, ABCC4, PHLDA2, SGK1, MMP13, DKK1, CENPA, PKM, XBP1, FHL1,
MT1A, CDC20, GPX2, HSPE1, RARA, VCAN, PGR, SLC30A1, RPA1, CYBB, MCM4, HMGB1, BIRC3, SLC2A3, ANXA5, ESR2, SREBF1, MSH2, GSTA2, ETS1, SLC22A8, PLD1, SCARB1, ASNS, ALDH1A1,
RBP4, NR1H4, PERP, FABP4, STAR, IL1R1, ITGAM, PDK4, UGT1A9, TJP1, NR0B2, PRNP, SMOX, GNAI2, GPAM, MKNK2, ME1, STAT6, GSN, PON1, SELE, AR, KAT2B, NFKBIB, SOX9,
TNFRSF1B, SNCA, NR1H3, CXCR4, IFI6, MSMO1, ENO1, TFF1, XRCC5, TP53I3, HSD11B2, DIO2, GSS, H3-4, LCN2, GATA3, CDH2, BTG2, APEX1, RAC1, TTK, CYB5A, JAK2, GRN, TXNRD1,
RRM2B, APOB, F2R, WNT5A, PMP22, ADIPOQ, CALCA, CCNG1, TLR2, FEN1, ACSL1, PTX3, AKAP12, IER3, ABCB4, CCN1, PKP2, AKR1C3, BUB1B, ANXA1, VLDLR, IGFBP5, GATA4, SELL, TNC,
CCNG2, IDO1, SLC2A4, LHB, HSF1, SESN1, UGT1A3, MSH6, CES2, NEDD9, DFFA, CYP2C19, MAOA, ELK1, APOE, NDRG1, SOCS3, PDGFRB, CYP17A1, CKB, CPE, LIF, KLF4, HSD11B1, CKS1B,
FANCI, ASS1, EPS8, CLU, NUPR1, PLIN2, ARG1, ALDOA, LDHA, TTR, PRKCE, HK2, SPHK1, STC2, PLAUR, HSPD1, DNAJB9, RGS1, CSNK2A2, CD9, CCK, CAPN2, EIF4E, LGALS1, SERPINE2,
IGFBP4, ERBB3, GSTM3, DDB2, ANXA2, SKP2, ADM, ARL6IP5, PHLDA1, CKS2, IL1R2, TF, NBN, MBP, RHOB, TSC22D1, TGFBR1, NFIL3, GADD45B, FABP1, PER2, SERPINH1, BCL2L11, LAMC1, FSHB,
CASP4, UCP2, FHL2, FGF21, ERN1, KLK3, CASP12, HINT1, HDAC2, PRKAA1, CDKN2C, DCN, KRT8, SLC22A6, BMP4, BRCA2, SRXN1, TMSB4X, TDO2, CROT, CCNB2, NAT2, FDFT1, FOXO3, PTGES,
SYP, POU5F1, ACOX1, SQLE, SLC51B, SLC27A2, NES, CP, H1-0, MDK, GADD45G, EDNRB, NRIP1, LBP, GLS, SERPINB2, KIF20A, RARB, G6PC1, AGER, KIF23, AOX1, PLK1, SLC51A, NAIP,
CDC25B, PIK3R1, IGFBP2, CCNF, COL2A1, HBEGF, CASP2, SPAG5, AREG, NCF1, TCF3, CEBPD, NFKB2, PRKDC, PDGFB, CPT2, ITGAL, NFE2L1, GAD1, ADRB2, KRT5, MX1, HNF1A, KIF14, BORA,
DLC1, LPAR1, SMAD7, MALAT1, EFNB2, FADS1, RAD50, HERPUD1, STK17A, TNFRSF11B, ACADVL, TMT1A, PTGR1, CITED2, ITPR1, EPO, ABCB11, TFPI2, ZMAT3, MT1X, RASA3, LMNA, MFGE8, DMXL2, GSTA3,
CYP8B1, GGT1, DBF4, HBP1, MAP2K3, TFPI, GOT1, MIR21, CDC25A, TXN, DUSP5, FOXJ1, FTH1, ALDH1A3, SLPI, ACE, PRDX1, ITGB2, PLOD2, ID1, CYP2A6, CLDN1, CYP3A5, PFKP, RBP1,
IL6ST, KLF10, FSTL1, GNAS, FKBP5, ADIPOR2, YWHAE, CYP11A1, ALAD, TPM1, PDCD4, UCHL1, ECT2, POMC, H2BC5, SLC7A5, SLCO2A1, OLR1, ITGB3, FST, MCM5, TPP2, DUSP4, EPOR, ERCC5,
DNAJA1, LOX, F2, TGIF1, SMC4, GNB2, YAP1, ITGA5, SLC31A1, ALPI, KIF15, IFITM1, E2F2, CDKN3, TSPO, LCAT, LGALS3, POLK, CYP27A1, ACLY, XRCC3, GLO1, AK2, KLF2, KPNA2,
PRC1, MAF, PRKCI, KDR, FBN1, RETN, MAD2L1, DBI, SNAI1, BTG3, PLK4, GSTA5, AKR1B1, RGS4, CD74, PBK, HSPH1, UGT1A7, ARRB2, TNFAIP3, BTG1, LITAF, IFIT1, MYB, PRKAA2,
IRAK1, ORM1, SELENOP, HBB, EREG, PTGDS, EIF2A, CA2, TFAP2C, DTYMK, CDC6, SFRP2, POLB, SNAI2, OCLN, UGP2, LMNB1, PRKCZ, WAS, FABP6, MCAM, UHRF1, NRP1, TAC1, HCK,
ABCD3, TSC2, MCM6, KLF5, TOP1, ATL2, FANCG, ATP5PO, VEGFC, FAM171A1, RNF26, ZFP36, HTATIP2, MVP, ALDOC, CTSD, HNRNPD, RASSF2, S100G, IDI1, INHBA, CD36, EZR, TGFBI, NRG1,
BGLAP, ITGA3, GNA13, TSC1, DHRS2, RPS3A, CLDN7, ALAS2, NCAM1, IL5, ADAMTS4, IL17A, LDHB, COL6A1, MAPK10, ERP29, MYBL2, PNPLA2, LTB, GCNT2, CASP10, CD86, CTSL, MGST1, RPL6,
S100A11, CENPE, BCAT1, EIF5A, NUSAP1, MCM3, HADH, DCT, LPO, DUSP2, CDC42, NCF2, POLE2, KLHL24, SULT2A1, NPY, SORBS1, FLRT2, MYBBP1A, REV3L, AGR2, PSAT1, CX3CL1, COL4A2, SHC1,
CEACAM1, PRDX2, ALDH3A1, MRPL20, NOS1, KLHL21, TDRD7, FILIP1L, PDGFA, HSPA4L, CISH, ACO2, PIM1, BOK, LXN, DPYSL2, TP73, TPI1, CDKN2B, MIR34A, LILRB3, TP53INP1, WSB1, BLM, BGN,
RGS16, TBX3, ANXA3, ANG, PIGA, PRPH, ARHGEF2, SLBP, MCM7, ACSL3, GHR, PKN2, SERTAD4, CALR, STAT5A, ASPM, TPD52L1, BCL2L2, FOXA1, ENC1, ATP2A2, RPL32, FAM107A, ITGA6, FOXM1,
CYP24A1, OGG1, CD24, CDH11, RACK1, PAFAH1B1, FGB, SMAD2, TSHB, GLUL, IL27RA, COL18A1, CHAT, EIF5, HEXB, MVD, FTL, ARHGAP29, GOLGA4, GJA4, S100A8, IGFBP7, PLSCR1, FHIT, BHLHE40,
ACTB, SST, GLRX, KIF11, FCGR2B, ERRFI1, CRP, APOC1, MET, TMEM158, ANGPTL2, CSTF3, SRPX, RRM1, HMMR, NGF, DEPDC7, SDC4, ORM2, RBBP4, GRB2, KRT18, APOC2, CABLES1, OAS1,
DLK1, ARG2, STIP1, ABCC6, WEE1, TUBB, TMEM97, TFF3, NOD1, SLC10A1, PHF14, TFAM, CFTR, KCNA5, CD151, ACOT7, HPGD, SHH, POLA1, ACADM, EIF2S1, SLC7A11, SMPD3, CD52, CAVIN2,
CYP27B1, NRAS, PTPRG, MAL, CSK, FANCL, HNRNPC, SLC13A5, S100A3, RPLP2, EEF2, HSP90AB1, AKR1C1, TUBA1A, PTCH1, HMGA2, FMO5, PDP1, EFHD1, PDCD5, DDX5, ARRB1, TRIB2, ATP2A1, H4C16,
PNPLA3, SEPHS2, CD55, ACAA2, TMPO, SLC22A7, ATF6, PLCG1, DNMT3B, S100P, GCH1, SLC20A1, EP300, XRCC6, PLOD3, ADAM9, FXYD5, AQP1, FLT1, IL13, COL5A1, DUSP10, PPP1R1B, MAGEA12, FOSB,
EPN3, LARP6, PTPRA, DVL1, HNRNPA1, PRIM2, CBX5, TNS3, CCPG1, STK17B, CLDN2, ARF1, HSDL2, ITGA2, AXL, TRIP13, CYP2D6, GSTT2, COL4A1, KIT, SOD3, MYLK, DLGAP5, BCL3, H1-2,
RELN, NR2F2, CXCL14, MAP2K5, GPSM2, BAZ1A, DIAPH3, POLH, EIF2AK4, EEF1A1, PHGDH, GJB1, NR5A2, HSPA1L, ARRDC3, PML, HNRNPA2B1, GOLGA8A, ECH1, GUSB, CSF1, VDAC1, PLD2, NLRP3, EGR2,
IRF1, ALPL, COL6A3, RBL1, MT-CO1, BAG3, TRPV1, CCL7, TNNT1, DLG1, MAP4K4, CRIP2, ALOX12, SLC25A5, HTRA2, PHLDA3, ABCG8, SLC5A5, MMP10, MAP3K8, HMGA1, TUBB6, MCM10, MIF, DPP4,
CNR1, COMT, ATP5F1B, FAN1, FABP3, FOXD2, TRIB1, BIK, CCR1, ALPP, SMPD1, POLE3, QSOX1, CDA, SLC25A1, SPRY1, KRT19, CES1, IL15, AKR1B10, PPP1R3C, REL, CYP3A7, MGLL, OPTN,
ACTN1, ANKRD37, DNAJA2, DBN1, BCAR3, IFNA1, LIPG, AKR1C2, VASN, ETS2, DUT, PHB1, ABCG5, UTP3, SEC22A, ITGAX, LAMB1, TRIM2, GRB14, MRE11, APLN, MAP3K6, SLC22A5, VCL, RASSF1,
SLCO1B1, CXCL5, FGF1, LHX2, TRIM28, IRX3, MAP3K4, DRAM1, GPATCH4, ZEB1, RORA, CYP4B1, CTNNA1, ENDOG, EIF4G1, PDLIM1, CD40, CLDN4, FAM114A1, STRN, CRYBG1, LRP2, ANP32A, FANCD2, PAK1,
FADS2, S100A6, COL5A3, MFN1, NDUFS8, LTBP4, LY6D, RAD51AP1, SPTBN1, RBL2, NPC2, PHYH, RAMP1, ENPP1, PIR, DHRS3, SFPQ, CREM, ADORA2A, ELOVL6, MPZL1, CD81, MSI2, G2E3, RHOA,
EPHX2, DBNDD2, MYEF2, MYLIP, PEX11A, SLC27A1, PNRC1, OXTR, SFN, FGF7, ACAT2, LTA, ADRB1, FASTKD1, ATF2, HSPA4, KNG1, PITPNC1, MAPKAPK3, PTPN1, PGM2L1, TENT5A, NRN1, YWHAB, DYNLL1,
OLFML3, TNFAIP8, KIF20B, SMC2, NAT1, SLC22A2, ACTG1, IFRD1, KANK4, MFNG, RALB, EXOC4, COX11, ESRRA, SOX17, CCN5, PA2G4, ITGA2B, CRABP1, NMT2, ARL4D, POLQ, SARS1, IRF8, DGAT2,
NPPB, ITGA4, LAMB3, MTUS1, LGALS3BP, TRAF2, FDXR, MAGEA3, DES, ALDH2, ANXA4, KIF2C, LIPC, GH1, HMGN2, A4GALT, S1PR3, SLC40A1, EIF2AK3, ASTN2, NAPEPLD, NAV1, BCL6, PFKFB3, NME1,
NR2F1, COQ8A, RAN, BNIP3L, MAP3K1, PCK2, CUX1, S100A1, TIPIN, ARHGEF3, PROCR, CKAP2, TRADD, LMCD1, NOLC1, SLC16A3, DNAJB1, PTTG1, KRIT1, WDR3, LCT, LAD1, LACTB, KDM5A, SLC25A12,
ROCK1, EPHA2, ERCC4, MT1E, COL5A2, ANLN, MMP14, PRLR, FGFR1, SOS1, UGDH, MME, REEP6, ADRB3, PROX1, PHIP, AFP, ERCC2, SULF2, CRABP2, PSRC1, STC1, FABP2, FOXA2, HHEX,
HAMP, CD68, CBS, DLX2, SPTLC2, ARRDC2, DSE, ATRNL1, VRK1, NME6, CETN3, SRP9, ABCG1, GPNMB, GAS6, ANGPT1, TGFB2, FGFR2, RPL5, BSCL2, PFKFB4, RRAS, L1CAM, WASHC5, TNFSF9,
SERPINF1, GNAI1, HSP90B1, NR1D1, ACO1, GPBAR1, EXOC6, KIFAP3, PTPN11, GAMT, SLC6A8, INHBB, MECP2, IL7R, CALM1, SESN2, ADARB1, CSF2RB, TJP2, PSIP1, NPR1, NKX3-1, NID2, MAP4, GULP1,
SNX10, DPYSL3, ELOVL2, ADORA1, PKLR, GSTO1, IDH1, ZFP36L1, ID4, NBL1, BUB3, DFFB, SCPEP1, PLPP1, LTBP1, ADI1, IQGAP2, MGST2, S1PR1, RUNX1, MYD88, NPM1, NSUN6, F2RL1, CLIC1,
SKAP2, FZD1, CACYBP, FBLN2, TRAP1, RAD23A, PRKCH, HMOX2, AMPD3, GSTK1, SELP, HSD17B4, DNAJB4, MAP3K5, GDPD5, DDHD1, ZIC1, HNF1B, LAT, LYN, CEBPG, SORD, XPA, RASD1, RASA1,
BIN1, TFAP2A, PMEPA1, LGALS8, CD4, MTHFD1, MSX1, SYK, GZMA, RUNX3, GLI1, HNRNPDL, ZDHHC19, CSF1R, PF4, KCNMA1, IKBKG, PGAM1, SPTAN1, LEPR, PDSS1, SMYD3, BMP2K, RNASE1, TFB1M,
NKX2-1, RPL28, GTF2B, COL6A2, TGFB1I1, MPG, HBA1, KDELR3, PSMC3IP, ST3GAL1, ITPR3, TNNC1, FADD, CNOT12, DAB2, MAFF, PRKAR2B, FCER1G, HSD17B12, CCN3, SOX18, MASP1, CDCA3, EGLN3, IFIT3,
ECI1, DECR1, GRIN1, SLC17A5, SP5, RGL1, MPRIP, MLPH, PLEKHA5, KLF9, EZH2, ATP1A1, TGFB3, IFI30, CLCN3, PENK, RMND1, SYTL4, PRDM16, COA7, REG4, SLC1A5, RHBDF2, SGO2, SMARCA5,
HNMT, STAT5B, RFC5, ATF1, RPLP0, EHHADH, EPAS1, CDK5, BCL10, ATP5MC1, SUCLG1, GOLGA8B, PRL, CANX, MEF2C, HELLS, COX5B, CHI3L1, INCENP, NIBAN1, RBPMS, TAP1, PPP3CA, APOC3, MTHFD2,
EPS15, PBX2, IL6R, CNN2, DEGS1, RACGAP1, DNAJC9, FOXD1, RPSA, CYP2C8, CAPN1, SLC1A2, HBG2, EPB41L1, TMEM54, TASOR, LSM7, PER1, NRF1, TSC22D3, SLC23A2, RAD51C, HNRNPH1, BSG, NME2,
RAD23B, SLC25A10, PPM1D, NMI, PLCD1, UQCRB, STK38, SCG2, TIMM23, SEPHS1, ATRX, ISG15, PSMD12, DCXR, CEL, PRKACB, DIO3, CNN1, CNN3, EIF4A2, FAH, MGP, PDGFRA, GNMT, SLC38A2,
ADA, ACP5, MAD2L2, MIR214, TAF5, TDRD3, SIRT4, TUBGCP3, TBK1, TIE1, NPTX2, MEF2D, G3BP1, ADCY9, MEIS2, USP9X, SSX2IP, GTF2H1, KIF3A, REEP5, TIAM1, DST, VHL, BAMBI, NOCT,
ZNF32, PDLIM7, GFRA1, TP63, SLC12A2, FGA, NAMPT, UBC, TKT, TCF4, HDC, NEFM, SOX4, ROCK2, RFC4, ACOX2, ANXA6, ZFP36L2, CSRP3, EIF2AK2, IVNS1ABP, CYB5B, RAB31, SPRY2, PTPN13,
FNTB, ARHGAP5, EPCAM, PYCARD, ICAM3, GPC6, HOXA4, DLL4, DLX4, DOK1, PDS5B, RPS6KA1, CHKA, IER5, SORT1, GINS2, TIA1, CCL11, FBXO32, GAL, NME7, PDLIM5, TYR, CTSH, ANKRD1,
MELK, S100A10, NTS, TNFRSF12A, AURKB, INKA2, KREMEN2, SULT1E1, EMP1, CD83, HSPA14, YTHDF2, SNHG12, EIF1AY, OLIG2, SAP30L, PNPT1, GRHL3, CALCB, ADAM19, CPN1, RFC2, NFYA, NFATC1, TNFRSF21,
CD59, CTBP2, GRB10, ATIC, KIF4A, CAPG, NQO2, H2BC4, P4HA1, CCN4, ADK, ELF3, TUFM, LBR, CCNE2, UCP1, SFRP1, KCNN4, GTSE1, MT1G, TBXAS1, DLD, AQP3, PLA2G5, SERPINB1,
HSD17B2, XPO1, TSHZ1, SIRT3, TINF2, SLC25A13, BMI1, CDC42BPA, FRMD4A, B3GAT1, SYT7, PCSK9, VAV1, KIF3B, DCLK1, DEPP1, MICB, MICA, NDUFB7, FBLN1, PAICS, CLDN3, PIK3CD, PTP4A2, IL7,
ASB2, SNHG32, POLR3B, CPT1B, MAGEA6, SLC27A5, PAX8, ATXN1, CAMP, MBNL1, PAK3, ATP7B, KIAA0753, IL11, TBXA2R, ABL1, PAWR, SMAD1, WARS1, NUF2, TFDP1, NR4A3, FBXO5, SRSF1, TNFRSF19,
MYH10, DCAF4, PNMA2, IL33R, HAVCR1, GDNF, PSMA2, LIN7C, PRUNE1, XPNPEP2, DENR, UTRN, RPL34, S1PR5, SKIC8, MAP3K14, TDG, MLXIPL, SLC47A1, HHIP, NTSR1, PFN1, CENPU, NUDT4, TEF,
ACP3, RBMS1, TWNK
